Streptomyces peucetius: curated Gene Ontology annotations
Source: UniProt-GOA
Evidence codes: IDA direct assay; IMP mutant phenotype

antibiotic biosynthetic process (biological process, GO:0017000)
- dnrD (Aklanonic acid methyl ester cyclase DnrD): involved in, IDA PMID:10200167
- dnrC (Aklanonic acid methyltransferase DnrC): involved in, IDA PMID:7601857
- dnrP (Rhodomycin D methylesterase DnrP): involved in, IMP PMID:7601857

daunorubicin biosynthetic process (biological process, GO:1901771)
- dnrK (Carminomycin 4-O-methyltransferase DnrK): involved in, IDA PMID:15273252
- dpsG (Anthracycline acyl carrier protein DpsG): involved in, IMP PMID:9864344
- dnrD: involved in, IDA PMID:10200167
- dnrV (Anthracycline biosynthesis protein DnrV): involved in, IMP PMID:9864344
- dnrC: involved in, IDA PMID:7601857
- dnrS (TDP-daunosamine transferase DnrS): involved in, IMP PMID:7592454
- dnrP: involved in, IMP PMID:7601857
- doxA (Cytochrome P-450 monooxygenase DoxA): involved in, IDA PMID:9864344

doxorubicin metabolic process (biological process, GO:0044598)
- dnrD: involved in, IDA PMID:10200167
- dnrC: involved in, IDA PMID:7601857
- dnrP: involved in, IMP PMID:7601857

cytoplasmic side of plasma membrane (cellular component, GO:0009898)
- drrA (Daunorubicin/doxorubicin resistance ATP-binding protein DrrA): located in, IDA PMID:9006006

plasma membrane (cellular component, GO:0005886)
- drrB (Daunorubicin/doxorubicin resistance ABC transporter permease protein DrrB): located in, IDA PMID:9006006

ATP binding (molecular function, GO:0005524)
- drrA: enables, IDA PMID:9006006

GTP binding (molecular function, GO:0005525)
- drrA: enables, IDA PMID:9006006

carboxylesterase activity (molecular function, GO:0106435)
- dnrP: enables, IDA PMID:7601857

hexosyltransferase activity (molecular function, GO:0016758)
- dnrS: enables, IMP PMID:7592454

intramolecular lyase activity (molecular function, GO:0016872)
- dnrD: enables, IDA PMID:10200167

methyltransferase activity (molecular function, GO:0008168)
- dnrK: enables, IDA PMID:15273252
- dnrC: enables, IDA PMID:7601857

oxidoreductase activity, acting on paired donors, with incorporation or reduction of molecular oxygen, NAD(P)H as one donor, and incorporation of one atom of oxygen (molecular function, GO:0016709)
- doxA: enables, IDA PMID:9864344

oxidoreductase activity, acting on the CH-OH group of donors, NAD or NADP as acceptor (molecular function, GO:0016616)
- dnrU (Putative daunorubicin C-13 ketoreductase DnrU): enables, IMP PMID:9864344
